microRNA set: paraxial mesoderm development (GO:0048339)
Species: Rattus norvegicus
Database: miEAA, GO Annotations indirect mature

microRNAs (1):
- rno-miR-214-3p
